# negative regulation of motor neuron apoptotic process

Organism: Macaca mulatta
Source: Gene Ontology annotations
Aspect: biological process
Evidence codes: IEA electronic annotation

Any process that stops, prevents or reduces the frequency, rate or extent of motor neuron apoptotic process.

Genes annotated directly (3):
- ZPR1 (ZPR1 zinc finger): involved in, IEA
- CRLF1 (cytokine receptor like factor 1): involved in, IEA
- VPS54 (VPS54 subunit of GARP complex): involved in, IEA

Identifier: GO:2000672
Synonyms: negative regulation of motoneuron apoptosis
Parent terms: is a negative regulation of neuron apoptotic process; is a regulation of motor neuron apoptotic process
Regulates: negatively regulates motor neuron apoptotic process
